BL5345 (PTPN12)
Homo sapiens, Harmonizome dataset NURSA Protein Complexes

Set type: protein complex
Association: protein-protein complex associations by identification of protein in complex recovered using IP-MS
Measurement: protein complex by immuno-precipitation followed by mass spectrometry

Genes (159):
ACADVL, ACTB, AHSA1, AIMP1, ALDOA, ALYREF, ANXA2, ARHGEF2, ASAP1, ATXN2L, BAG6, BICD2, C4B, CACYBP, CAD, CAPG, CAPZA1, CAPZA2, CAPZB, CCT4, CCT5, CCT6A, CCT7, CCT8, CD2AP,
CDK2, CEP97, CLINT1, CLNS1A, CLUH, CNOT7, CNOT9, COPS3, CSE1L, DARS1, DCD, DDB1, DDIT4, DDX3Y, DNAJA1P5, EEF1A1, EEF1A2, EEF1E1, EEF2, EFHD2, EIF2S1, EIF3I, EIF4G1, EIF5A, ELOB,
EPRS1, FHL2, FHL3, FLNA, FLNB, FNDC11, GAPDH, GAPVD1, GARS1, GCC2, GCN1, GEMIN4, GEMIN5, HNRNPC, HNRNPK, HNRNPM, HNRNPR, HNRNPU, HRNR, HSP90AA1, HSP90AB1, HSP90B1, HSPA1A, HSPA1B, HSPA1L,
HSPA2, HSPA5, HSPA6, HSPA8, HSPB1, HSPD1, IGF2BP1, IGF2BP3, IQGAP1, KIF14, KLHDC10, KNSTRN, KPNA1, LARP1, LYZ, MAGED2, MATR3, MCM4, NAP1L4, NPM1, NUCLEOLIN, OFD1, PABPC1, PABPC1L, PABPC1L2A,
PABPC3, PABPC4, PCBP1, PCBP2, PCMTD1, PDE4D, PDE9A, PFKL, PFN1, PLEKHH2, PPP2R2A, PRDX1, PRDX4, PSD, PSME3, PTBP1, PTPN12, PURB, PXN, RAVER1, RCN1, RFC2, RFC4, RPL19, RPLP0,
RPS16, RPS4X, SAR1A, SARS2, SEC16A, SGTB, SMN2, SNRPA, SNRPB, SNRPE, SPAG5, SUGT1, SYNCRIP, TPM1, TRIM28, TUBA1C, TUBA3E, TUBB, TUBB2A, TUBB4B, TUBB6, UBA1, UBC, UBE2Z, UBQLN4,
UBR4, UBXN7, VIM, XRCC5, YWHAB, YWHAE, YWHAG, YWHAZ, ZFYVE27
